Disease: endometriosis of pelvic peritoneum
Species: Danio rerio
Database: Alliance of Genome Resources disease annotations
Description: A female reproductive system disease characterized by the growth of endometrial tissue that is located in the pelvic peritoneum.
Identifier: DOID:11429
Parent terms: is a endometriosis
Evidence codes: IEA electronic annotation

Associated genes (1):
- cd68 (CD68 molecule): marker via orthology, IEA based on CD68 (Hsa)
